Organism: Candida albicans SC5314
Source: Gene Ontology annotations
Aspect: biological process
Evidence codes: IBA biological aspect of ancestor; IEA electronic annotation

Genes annotated directly (1):
- HEM4 (uroporphyrinogen-III synthase): acts upstream of or within, IEA | involved in, IBA

GO term: uroporphyrinogen III biosynthetic process
The chemical reactions and pathways resulting in the formation of uroporphyrinogen III.
Identifier: GO:0006780
Synonyms: uroporphyrinogen III anabolism; uroporphyrinogen III biosynthesis; uroporphyrinogen III formation; uroporphyrinogen III synthesis
Parent terms: is a porphyrin-containing compound biosynthetic process; is a carboxylic acid biosynthetic process; is a uroporphyrinogen III metabolic process
